Organism: Homo sapiens
Source: TargetScanHuman 8.0
Method: default predictions from seed matches in 3' UTRs; a lower score predicts stronger repression

Cumulative weighted context++ score -0.4 or lower (19):
- CBFB (core-binding factor subunit beta)
- CCDC6 (coiled-coil domain containing 6)
- CCNG1 (cyclin G1)
- ELOVL6 (ELOVL fatty acid elongase 6)
- FAM221B (family with sequence similarity 221 member B)
- FBXO45 (F-box protein 45)
- FOXN2 (forkhead box N2)
- GATAD1 (GATA zinc finger domain containing 1)
- IL6ST (interleukin 6 cytokine family signal transducer)
- ILRUN (inflammation and lipid regulator with UBA-like and NBR1-like domains)
- MARCKS (myristoylated alanine rich protein kinase C substrate)
- NEK6 (NIMA related kinase 6)
- PTEN (phosphatase and tensin homolog)
- RAP2C (RAP2C, member of RAS oncogene family)
- RSPO3 (R-spondin 3)
- SLC22A3 (solute carrier family 22 member 3)
- TMEM39A (transmembrane protein 39A)
- XRCC5 (X-ray repair cross complementing 5)
- ZFP91 (ZFP91 zinc finger protein, atypical E3 ubiquitin ligase)

Score from -0.4 to -0.2 (51):
- ARL5B (ARF like GTPase 5B)
- ARPC2 (actin related protein 2/3 complex subunit 2)
- ATP6V1G1 (ATPase H+ transporting V1 subunit G1)
- BAG5 (BAG cochaperone 5)
- C9orf72 (C9orf72-SMCR8 complex subunit)
- CCNT2 (cyclin T2)
- CD2AP (CD2 associated protein)
- CNIH1 (cornichon family member 1)
- CPNE8 (copine 8)
- CTNNBIP1 (catenin beta interacting protein 1)
- DLG5 (discs large MAGUK scaffold protein 5)
- DNAJB4 (DnaJ heat shock protein family (Hsp40) member B4)
- EFNB2 (ephrin B2)
- EVI5 (ecotropic viral integration site 5)
- FBXO9 (F-box protein 9)
- FRMD5 (FERM domain containing 5)
- FYTTD1 (forty-two-three domain containing 1)
- IGLON5 (IgLON family member 5)
- KCNG3 (potassium voltage-gated channel modifier subfamily G member 3)
- KLF10 (KLF transcription factor 10)
- KLF12 (KLF transcription factor 12)
- MAFB (MAF bZIP transcription factor B)
- MAGI1 (membrane associated guanylate kinase, WW and PDZ domain containing 1)
- MAP1LC3B (microtubule associated protein 1 light chain 3 beta)
- MAP3K3 (mitogen-activated protein kinase kinase kinase 3)
- MEF2C (myocyte enhancer factor 2C)
- MSX1 (msh homeobox 1)
- NMNAT3 (nicotinamide nucleotide adenylyltransferase 3)
- NRG3 (neuregulin 3)
- ONECUT2 (one cut homeobox 2)
- OPRK1 (opioid receptor kappa 1)
- PALM2AKAP2 (PALM2 and AKAP2 fusion)
- PCYT1B (phosphate cytidylyltransferase 1B, choline)
- PDIK1L (PDLIM1 interacting kinase 1 like)
- PLXDC2 (plexin domain containing 2)
- RAD23B (RAD23 nucleotide excision repair protein B)
- RALGPS2 (Ral GEF with PH domain and SH3 binding motif 2)
- RASA1 (RAS p21 protein activator 1)
- RNF170 (ring finger protein 170)
- SEMA4B (semaphorin 4B)
- SPRED1 (sprouty related EVH1 domain containing 1)
- SRSF7 (serine and arginine rich splicing factor 7)
- STX6 (syntaxin 6)
- SUMO2 (small ubiquitin like modifier 2)
- TAB3 (TGF-beta activated kinase 1 (MAP3K7) binding protein 3)
- TNFSF4 (TNF superfamily member 4)
- TOMM70 (translocase of outer mitochondrial membrane 70)
- UBE2I (ubiquitin conjugating enzyme E2 I)
- UBN2 (ubinuclein 2)
- VAV3 (vav guanine nucleotide exchange factor 3)
- ZNF281 (zinc finger protein 281)

Score weaker than -0.2, or not scored (147):
AAK1, ABCG8, ABLIM3, ACER2, ACSL3, AGFG1, AGO1, ANKRD12, AP5M1, ASXL3, ATXN1L, ATXN7, BAIAP2L1, BCAS4, BCL11B, BEND4, CASP9, CD84, CDC73, CDH20, CLVS2, CORO2A, CPT1A, CRKL, CUL4B,
DCC, DNAJB1, EED, EIF4A1, ELAC2, ELK4, EPC2, ESR1, FAM117B, FANCB, FBXW7, FNIP1, FUBP3, FZD8, GATAD2B, GGCX, GLIS3, GPC6, GUCD1, GUCY1A2, H3-3B, HDAC9, HIPK2, HNRNPA0, HNRNPA2B1,
HSPA13, HSPA4L, HYCC1, IGF2BP2, IL13RA1, IL16, IRS4, ISL2, JARID2, KIF1B, KMT2C, KMT2D, KPNA3, LAMA4, LCOR, LIN28A, LRRTM3, LSM12, MACC1, MAGOHB, MAP3K9, MAPK8IP2, MEX3A, MGAT3, MIDEAS,
MXI1, NBEA, NEMP1, NFE2L1, NFIC, NIPBL, NKD1, NPAS3, NSUN4, NTM, NTN1, ODC1, OSBPL9, PCDH11Y, PDE4A, PDE7A, PHF3, PHLDA3, PIK3C2B, PPL, PPP2CA, PPTC7, RAD51D, RBFOX2, RBM23,
RICTOR, RIMKLA, RNF44, ROBO2, RSRC2, SCRT2, SEL1L, SELENOT, SEMA4D, SLC12A6, SLC24A2, SLC43A2, SLCO3A1, SLITRK4, SMAD2, SMG1, SNN, SOX4, SP3, SPRED3, STOX2, SUZ12, SYNCRIP, TASOR, TET1,
TIGAR, TMEM135, TMEM50B, TNIK, TPPP, TRIM13, TRIP12, UBE2J1, UBR7, USP47, VPS53, WDFY2, WNT2B, YWHAZ, ZBTB20, ZBTB8B, ZC3H12C, ZFHX4, ZNF638, ZNF654, ZNF660, ZSCAN29

microRNA family: miR-188-5p (seed AUCCCUU)
Members: hsa-miR-188-5p CAUCCCUUGCAUGGUGGAGGG; hsa-miR-6866-3p GAUCCCUUUAUCUGUCCUCUAG
